microRNA set: mir-1205
Species: Homo sapiens
Database: miEAA, miRBase Family precursor

microRNAs (1):
hsa-mir-1205
